GO term: postsynaptic specialization of symmetric synapse
Species: Homo sapiens
Database: Gene Ontology annotations
Description: A network of proteins within and adjacent to the postsynaptic membrane of a symmetric synapse, consisting of anchoring and scaffolding molecules, signaling enzymes and cytoskeletal components that spatially and functionally organize the neurotransmitter receptors at the synapse. This structure is not as thick or electron dense as the postsynaptic densities found in asymmetric synapses.
Identifier: GO:0099629
Synonyms: postsynaptic density of inhibitory synapse
Parent terms: is a postsynaptic specialization; part of symmetric synapse
Child terms with annotated genes: postsynaptic specialization membrane of symmetric synapse (1)
Aspect: cellular component
Evidence codes: IEA electronic annotation

Genes annotated directly (1):
- IQSEC3 (IQ motif and Sec7 domain ArfGEF 3): is active in, IEA

Further genes annotated to more specific terms (1):
MKLN1
